iModulon: Translational-3 iModulon
Species: Pseudomonas aeruginosa PAO1
Database: iModulonDB, dataset precise411
Category: Translational
Method: independent component analysis of an RNA expression compendium
Expression variance explained: 2.28%

Member genes:
- PA0014: hypothetical protein
- PA0039: hypothetical protein [Function unknown]
- PA0050: hypothetical protein
- PA0329: hypothetical protein [Function unknown]
- fdx1 (PA0362): 4Fe-4S ferredoxin [Energy production and conversion]
- PA0456: cold-shock protein [Transcription]
- PA0563: hypothetical protein [Function unknown]
- PA0567: hypothetical protein [Function unknown]
- rpsU (PA0579): 30S ribosomal protein S21 [Translation, ribosomal structure and biogenesis]
- PA0648: hypothetical protein
- mliC (PA0867): lysozyme inhibitor [Function unknown]
- rsmA (PA0905): carbon storage regulator [Translation, ribosomal structure and biogenesis]
- PA1034: hypothetical protein [Function unknown]
- PA1112b: hypothetical protein
- PA1159: cold-shock protein [Transcription]
- napE (PA1177): nitrate reductase protein NapE [Energy production and conversion]
- PA1404: hypothetical protein
- PA1571: hypothetical protein
- PA1574: hypothetical protein [Function unknown]
- PA1592: hypothetical protein
- hupB (PA1804): DNA-binding protein HU [Replication, recombination and repair]
- PA1830: hypothetical protein [Lipid transport and metabolism]
- PA1852: hypothetical protein
- PA1869: acyl carrier protein [Lipid transport and metabolism]
- pqqA (PA1985): coenzyme PQQ synthesis protein A
- PA2412: hypothetical protein [Function unknown]
- PA2453: hypothetical protein [Function unknown]
- infA (PA2619): translation initiation factor IF-1 [Translation, ribosomal structure and biogenesis]
- PA2805: hypothetical protein [Function unknown]
- oprI (PA2853): outer membrane lipoprotein OprI [Function unknown]
- PA2883: hypothetical protein [Function unknown]
- acpP (PA2966): acyl carrier protein [Lipid transport and metabolism]
- rpmF (PA2970): 50S ribosomal protein L32 [Translation, ribosomal structure and biogenesis]
- PA3031: hypothetical protein [Function unknown]
- PA3057: hypothetical protein
- minE (PA3245): cell division topological specificity factor MinE [Cell cycle control, cell division, chromosome partitioning]
- capB (PA3266): major cold shock protein CspA [Transcription]
- PA3441: molybdopterin-binding protein [Coenzyme transport and metabolism]
- PA3496: hypothetical protein
- PA3533: hypothetical protein [Post-translational modification, protein turnover,and chaperones]
- PA3574a: copper chaperone CopZ [Inorganic ion transport and metabolism]
- PA3632: hypothetical protein [Post-translational modification, protein turnover,and chaperones]
- rplS (PA3742): 50S ribosomal protein L19 [Translation, ribosomal structure and biogenesis]
- PA3940: DNA binding protein [Replication, recombination and repair]
- xseB (PA4042): exodeoxyribonuclease VII small subunit [Replication, recombination and repair]
- rpsJ (PA4264): 30S ribosomal protein S10 [Translation, ribosomal structure and biogenesis]
- flp (PA4306): type IVb pilin Flp [Intracellular trafficking, secretion, and vesicular transport]
- rpsI (PA4432): 30S ribosomal protein S9 [Translation, ribosomal structure and biogenesis]
- rpsT (PA4563): 30S ribosomal protein S20 [Translation, ribosomal structure and biogenesis]
- rpmA (PA4567): 50S ribosomal protein L27 [Translation, ribosomal structure and biogenesis]
- PA4637: hypothetical protein
- PA4637a: hypothetical protein
- PA4642: hypothetical protein [Function unknown]
- rpsO (PA4741): 30S ribosomal protein S15 [Translation, ribosomal structure and biogenesis]
- rpmE (PA5049): 50S ribosomal protein L31 [Translation, ribosomal structure and biogenesis]
- tatA (PA5068): twin-arginine translocation protein TatA [Intracellular trafficking, secretion, and vesicular transport]
- trxA (PA5240): thioredoxin [Post-translational modification, protein turnover,and chaperones]
- lppL (PA5276): lipopeptide LppL [Cell motility]
- PA5314: hypothetical protein [Function unknown]
- rpoZ (PA5337): DNA-directed RNA polymerase subunit omega [Transcription]
- rubA1 (PA5351): rubredoxin [Energy production and conversion]
- PA5424: hypothetical protein [Function unknown]
- atpE (PA5559): ATP synthase subunit C [Energy production and conversion]
- rpmH (PA5570): 50S ribosomal protein L34 [Translation, ribosomal structure and biogenesis]
